Transcription factor: ZNF485 (zinc finger protein 485)
Species: Homo sapiens
Database: ChEA3 tissue library, lymphatic
Content: genes co-expressed with the factor in samples of this tissue

Co-expressed genes (300):
ZNF773 KRT8P46 METTL6 PPIEL AC025335.1 ZNF721 ZNF85 OSGEPL1 RAPSN NVL HSF5 TMED11P MCHR2 PZP2P PLEKHD1 ZNF92 DTNB DUSP28 RLIMP1 ENPP7P8 LHX4 C2orf69 ZNF614 RP11-308D16.2 ZNF514
KRT17P5 FAM197Y2 WDR41 CTC-308K20.4 ZCCHC7 RP4-631H13.6 TRAJ10 HNRNPA1P53 CHMP1B2P APOBEC3F IGKV1D-27 KRT8P34 FBXW10B RP11-507M3.1 NUBP1 CTD-2262B20.1 RP11-383F6.1 HLA-DQB2 ZNF845 PELI3 AC008746.5 FAM197Y6 ZNF284 PAIP1P1 KDM8
PPP1R27 PSMD10P1 CEP192 ZNF180 RP11-849H4.2 CTBP2P6 RP11-428L21.2 RP11-807E13.2 CARINH AC008522.1 KCTD21 RP3-391O22.3 DNAI4 RP11-548K23.11 TUBB4BP2 CHST10 RP11-668G10.2 POU5F1P6 GPBP1L1 BNIP3P27 MYL12BP2 TRAJ17 RP11-417N10.5 IGKV1D-16 NONOP2
UBE2CP2 RP11-212D19.5 RP11-544M22.3 AANAT ZNF519P4 RP11-406H23.5 EIF2S2P5 RP11-166O4.4 AP000662.9 HMGN1P36 RP4-673D20.5 FHAD1 TBX4 NDUFA8P1 TRAJ8 RP11-142L1.3 CYCSP32 IL20RB SDHDP2 RPL26P35 AC016894.1 ZNF543 MYL7 RP11-167N24.3 RP11-109M19.4
RP11-883G10.1 RP11-383J24.2 RP5-837O21.2 PXT1 ARFGEF2 IFITM4P RP11-573M3.3 AC062016.2 AP001258.5 MTNR1B RP11-114G11.3 GAPDHP62 OR7E128P RP11-378G13.2 AL355480.2 TRAJ30 AC079248.1 RBBP8P1 SLX4 RP11-491H9.4 TRAJ4 RPL12P18 RP5-1073F15.1 FAM221B RPL23AP35
ZNF490 SNRPGP4 MIPEPP1 IFNA5 PABPC1L2A DHRS4L1 CTB-10G5.1 KLF3P1 IGKV3D-20 MKI67P1 RP3-342P20.2 CD84 AC006195.2 RPS3P2 IDI2 RP11-829H16.5 ZNF365 RP11-401N16.2 CTD-2623N2.3 BCLAF1P2 RPL34P6 STAG3L4 AC010522.1 FAM228A ATG9B
RPS4XP14 MOCS3 RP11-692M12.5 NECAP1 FAM193A RP1-223H12.5 CNTN6 AC013267.1 RPS15AP10 RP11-30L15.4 STIM2 CCDC62 GS1-124K5.10 PHLPP2 UPF3AP3 RPS20P15 RHOT1 ZNF681 GDPD4 OFCC1 RP1-27O5.3 CTC-512J12.7 RP11-1109M24.14 LTV1P1 MTND4P23
PPM1D RP11-684B2.3 CTD-3116E22.6 AC005752.10 OR52U1P CCDC18 SDCBPP1 CYCSP55 AL590762.11 GH1 GPR25 RGS17P1 RP11-96O20.4 RP11-708L7.9 CLN6 EDRF1 RP11-718B12.5 PRMT8 KDM7A KCTD18 PSPN TLK1 RPL23AP67 NUCLEOLINP1 RP11-545M17.2
PIWIL2 SETP6 CH17-60O17.11 IGHVII-44-2D MTND3P1 SLC35F4 RPRD1A NSD3 CRYGS AL132640.1 ARHGAP19-SLIT1 AGO2 RP11-46H11.2 ZFP2 CTD-2568A17.1 ART1 PABPC1P3 RP1-272E8.1 RP11-792A8.3 CTBP2P4 RP11-300D11.3 EIF2AK3 CLDN20 RP11-77K12.7 OR10AE1P
RP11-322D14.1 EEF1DP7 CDH10 RP11-29H23.5 ZNF571 OR7E115P RUBCN LILRB4 AC074141.3 RP11-428G5.7 RP11-420K14.3 STX8P1 RP11-314N13.10 PTH2R ZNF19 KRT17P7 ZNF416 NOTO FAM181B ANKRD20A19P CHRNB1 CCDC162P FRAT1 OR8S1 UGT8
EIF4A2P2 KCNH4 RPL7AP10 CTC-493P15.2 ACRBP FRMD7 RP11-588L15.1 RP11-15P13.1 GALNT8 FNDC3CP CYP2B7P ZNF24 FOXI3 RPS17P5 CTD-2349B8.1 CTB-20D2.1 RP11-712B9.6 PRKAB1 SMTNL1 IGSF9B ZG16 MTERF1 ZNF93 SUN3 RP11-423E7.1
CT55 CTC-359D24.3 AC138645.1 GPRASP3 VRTN RP11-182I10.1 CTC-471F3.5 AMD1P4 ASB14 CADM4 EBAG9P1 RP1-37M3.8 RP11-807C20.2 GTF2IP7 CLEC9A CCSAP RP11-438J1.1 DPPA3 SHISAL2A RXYLT1 AC011742.3 RP11-478C6.4 RP11-526A4.1 KHDRBS2 TRAJ3
